GO0034446 substrate adhesion dependent cell spreading
Rattus norvegicus, miEAA, miRWalk GO mature

microRNAs (1):
- rno-miR-124-3p
